Organism: Homo sapiens
Source: Enrichr library Orphanet Augmented 2021
Set type: genes associated with a disease
Resource: http://www.orphadata.org/

Genes (102):
- A1CF (APOBEC1 complementation factor)
- AC009967
- AC016712
- AC019109
- AC073065
- AC074019
- AC110926
- AKR7L (aldo-keto reductase family 7 like (gene/pseudogene))
- AL049794
- ANKS4B (ankyrin repeat and sterile alpha motif domain containing 4B)
- ANXA13 (annexin A13)
- AP006285
- ATAD3C (ATPase family AAA domain containing 3C)
- ATP6V0D2 (ATPase H+ transporting V0 subunit d2)
- BCL2L14 (BCL2 like 14)
- BCL2L15 (BCL2 like 15)
- BNIP3P28 (BCL2 interacting protein 3 pseudogene 28)
- BNIP5 (BCL2 interacting protein 5)
- CA5A (carbonic anhydrase 5A)
- CATSPERG (catsper channel auxiliary subunit gamma)
- CCDC198 (coiled-coil domain containing 198)
- CCL15 (C-C motif chemokine ligand 15)
- CCL16 (C-C motif chemokine ligand 16)
- CCNB3P1 (cyclin B3 pseudogene 1)
- CDH17 (cadherin 17)
- CEACAM22P (CEA cell adhesion molecule 22, pseudogene)
- CELA2A (chymotrypsin like elastase 2A)
- CELA3A (chymotrypsin like elastase 3A)
- CFAP97D1 (CFAP97 domain containing 1)
- CTRC (chymotrypsin C)
- CYP3A5 (cytochrome P450 family 3 subfamily A member 5)
- EIF3EP2 (EIF3E pseudogene 2)
- ELOCP33 (elongin C pseudogene 33)
- FABP2 (fatty acid binding protein 2)
- FAM221A (family with sequence similarity 221 member A)
- FCAR (Fc alpha receptor)
- FFAR4 (free fatty acid receptor 4)
- G6PC1 (glucose-6-phosphatase catalytic subunit 1)
- GCNT3 (glucosaminyl (N-acetyl) transferase 3, mucin type)
- GDPGP1 (GDP-D-glucose phosphorylase 1)
- GP2 (glycoprotein 2)
- GPR35 (G protein-coupled receptor 35)
- GPR82 (G protein-coupled receptor 82)
- HAMP (hepcidin antimicrobial peptide)
- HMGB1P39 (high mobility group box 1 pseudogene 39)
- HNF1A (HNF1 homeobox A)
- HNF4A (hepatocyte nuclear factor 4 alpha)
- HSD17B2 (hydroxysteroid 17-beta dehydrogenase 2)
- HYPK (huntingtin interacting protein K)
- IAPP (islet amyloid polypeptide)
- IDO2 (indoleamine 2,3-dioxygenase 2)
- IYD (iodotyrosine deiodinase)
- KLB (klotho beta)
- LGALS4 (galectin 4)
- LINC03042 (long independently transcribed non-coding RNA 3042)
- LRRC19 (leucine rich repeat containing 19)
- MIA2 (MIA SH3 domain ER export factor 2)
- MOGAT3 (monoacylglycerol O-acyltransferase 3)
- MS4A10 (membrane spanning 4-domains A10)
- MTCO1P25 (MT-CO1 pseudogene 25)
- MTND4P30 (MT-ND4 pseudogene 30)
- NCMAP (non-compact myelin associated protein)
- NIFKP4 (NIFK pseudogene 4)
- NOTO (notochord homeobox)
- NR5A2 (nuclear receptor subfamily 5 group A member 2)
- OLA1P2 (OLA1 pseudogene 2)
- P2RX4 (purinergic receptor P2X 4)
- PDE4C (phosphodiesterase 4C)
- PNLIPRP1 (pancreatic lipase related protein 1)
- PRR23C (proline rich 23C)
- PRR27 (proline rich 27)
- RBM22P2 (RNA binding motif protein 22 pseudogene 2)
- REG1A (regenerating family member 1 alpha)
- REG1B (regenerating family member 1 beta)
- REG3A (regenerating family member 3 alpha)
- RPLP0P2 (ribosomal protein lateral stalk subunit P0 pseudogene 2)
- SAG (S-antigen visual arrestin)
- SHOX (SHOX homeobox)
- SLC15A1 (solute carrier family 15 member 1)
- SLC17A4 (solute carrier family 17 member 4)
- SLC19A4P (solute carrier family 19 member 4, pseudogene)
- SLC28A2 (solute carrier family 28 member 2)
- SLC36A2 (solute carrier family 36 member 2)
- SLC3A1 (solute carrier family 3 member 1)
- SLC7A9 (solute carrier family 7 member 9)
- SLC9A4 (solute carrier family 9 member A4)
- SMIM31 (small integral membrane protein 31)
- SPINK1 (serine peptidase inhibitor Kazal type 1)
- SULT1B1 (sulfotransferase family 1B member 1)
- SULT2A1 (sulfotransferase family 2A member 1)
- TCF23 (transcription factor 23)
- TMEM236 (transmembrane protein 236)
- TNFRSF9 (TNF receptor superfamily member 9)
- TPH1 (tryptophan hydroxylase 1)
- UPB1 (beta-ureidopropionase 1)
- VIL1 (villin 1)
- VWA5B1 (von Willebrand factor A domain containing 5B1)
- YWHAQP5 (YWHAQ pseudogene 5)
- ZG16 (zymogen granule protein 16)
- ZIM3 (zinc finger imprinted 3)
- ZNF556 (zinc finger protein 556)
- ZNF716 (zinc finger protein 716)

Set: Tropical pancreatitis ORPHA:103918
